# rDNA heterochromatin formation

Organism: Mus musculus
Source: Gene Ontology annotations
Aspect: biological process
Evidence codes: IBA biological aspect of ancestor; IDA direct assay; IEA electronic annotation; IMP mutant phenotype; ISO sequence orthology; ISS sequence or structural similarity

The formation of heterochromatin at ribosomal DNA, characterized by the modified histone H3K9me3.

Genes annotated directly (8):
- Sirt1 (sirtuin 1): involved in, IEA; ISO
- Rrp8 (ribosomal RNA processing 8): involved in, ISS; IBA; IEA; ISO
- Ubtf (upstream binding transcription factor, RNA polymerase I): acts upstream of or within, IMP PMID:19103806
- Smarca5 (SNF2 related chromatin remodeling ATPase 5): involved in, IDA PMID:12198165; IDA PMID:16085498
- Sirt2 (sirtuin 2): involved in, IBA
- Suv39h1 (suppressor of variegation 3-9 1): involved in, IEA; ISO
- Bend3 (BEN domain containing 3): involved in, IEA; ISS; IBA; ISO
- Baz2a (bromodomain adjacent to zinc finger domain, 2A): acts upstream of or within, IDA PMID:16678107; IMP PMID:20168299 | involved in, IDA PMID:12198165; IDA PMID:16085498; IDA PMID:19578370

Complexes and other annotated entities (1):
- NoRC chromatin remodelling complex: involved in, IDA PMID:12198165

Identifier: GO:0000183
Synonyms: rDNA heterochromatin assembly
Parent terms: is a facultative heterochromatin formation; part of nucleolar chromatin organization
